Organism: Homo sapiens
Source: miEAA, miRTarBase mature

microRNAs (3):
- hsa-miR-193b-3p
- hsa-miR-335-5p
- hsa-miR-346

microRNA set: TEAD2
